# Bortezomib

Organism: Homo sapiens
Source: DSigDB
Evidence: approved drug, PubChem bioassay activity

Targets (34):
- AR (androgen receptor): Ratio Potency (uM) 0.00989298 uM; Potency 0.015 uM; Potency 0.0211 uM; AR Potency (uM) 0.0228175 uM
- ATAD5 (ATPase family AAA domain containing 5): Potency 0.0188 uM; ATAD5 Potency (uM) 0.0188336 uM; Potency 0.0211 uM; ATAD5 Potency (uM) 0.0228175 uM
- CAPN1 (calpain 1)
- CMA1 (chymase 1): IC50 1.19 uM
- CTRB1 (chymotrypsinogen B1): Ki 0.32 uM
- CTSB (cathepsin B)
- CTSG (cathepsin G): IC50 0.52 uM; Ki 0.63 uM
- CTSL (cathepsin L)
- CYP19A1 (cytochrome P450 family 19 subfamily A member 1): Potency 0.015 uM; Potency 0.0211 uM
- ELANE (elastase, neutrophil expressed): Ki 2.3 uM
- ESR1 (estrogen receptor 1): Ratio Potency (uM) 0.0213138 uM; ER Potency (uM) 0.0473079 uM; Potency 0.0531 uM; Potency 0.0668 uM
- F12 (coagulation factor XII)
- F2 (coagulation factor II, thrombin): Ki 13.0 uM
- HSPB1 (heat shock protein family B (small) member 1): Ratio Potency (uM) 0.310147 uM
- NFE2L2 (NFE2 like bZIP transcription factor 2): Ratio Potency (uM) 0.0195689 uM; Potency 0.0237 uM
- PLG (plasminogen)
- PPARD (peroxisome proliferator activated receptor delta)
- PSMA2 (proteasome 20S subunit alpha 2)
- PSMA3 (proteasome 20S subunit alpha 3)
- PSMA4 (proteasome 20S subunit alpha 4)
- PSMA5 (proteasome 20S subunit alpha 5)
- PSMA6 (proteasome 20S subunit alpha 6)
- PSMA7 (proteasome 20S subunit alpha 7)
- PSMA8 (proteasome 20S subunit alpha 8)
- PSMB1 (proteasome 20S subunit beta 1): IC50 0.053 uM; IC50 0.13 uM
- PSMB11 (proteasome subunit beta 11)
- PSMB2 (proteasome 20S subunit beta 2): IC50 0.59 uM; IC50 1.88 uM
- PSMB3 (proteasome 20S subunit beta 3)
- PSMB5 (proteasome 20S subunit beta 5): Ki 0.0006 uM; IC50 0.0045 uM; IC50 0.0079 uM
- PSMB6 (proteasome 20S subunit beta 6)
- PSMB7 (proteasome 20S subunit beta 7)
- PSMB8 (proteasome 20S subunit beta 8)
- TDP1 (tyrosyl-DNA phosphodiesterase 1): Potency 0.0042 uM; Potency 0.0075 uM; Potency 0.0119 uM; Potency 0.0133 uM
- TP53 (tumor protein p53): Potency 0.0094 uM; Ratio Potency (uM) 0.00999848 uM; Potency 0.015 uM; Ratio Potency (uM) 0.0155454 uM
